# narcolepsy

Organism: Homo sapiens
Source: Alliance of Genome Resources disease annotations
Evidence codes: IAGP association of genotype and phenotype; IEA electronic annotation; IEP expression pattern; IMP mutant phenotype

A sleep disorder that involves an excessive urge to sleep at inappropriate times, such as while at work.

Associated genes (10):
- ATXN3 (ataxin 3): implicated, IMP PMID:15128861
- CD40LG (CD40 ligand): marker, IEP PMID:21669245
- CHKB (choline kinase beta): implicated, IAGP PMID:18820697
- HCRT (hypocretin neuropeptide precursor): marker, IEP PMID:10973318 | implicated, IAGP PMID:11148249; IAGP PMID:10973318; IAGP | implicated via orthology, IEA based on Hcrt (Mmu)
- HCRTR2 (hypocretin receptor 2): implicated via orthology, IEA based on Hcrtr2 (Mmu)
- HLA-DPB1 (major histocompatibility complex, class II, DP beta 1): implicated, IAGP PMID:25574827
- HLA-DQA1 (major histocompatibility complex, class II, DQ alpha 1): implicated, IAGP PMID:11179016
- HLA-DQB1 (major histocompatibility complex, class II, DQ beta 1): implicated, IAGP PMID:11179016; IAGP PMID:17297265
- HLA-DRB1 (major histocompatibility complex, class II, DR beta 1): implicated, IAGP PMID:11179016
- MOG (myelin oligodendrocyte glycoprotein): implicated, IAGP

Shown not to apply (1):
- HCRT : not implicated, IAGP PMID:11723284

Further genes annotated to more specific terms (1):
- DNMT1 (DNA methyltransferase 1)

Identifier: DOID:8986
Synonyms: Gelineau's Syndrome; Gelineau's syndromes; Gelineau Syndrome; Narcoleptic Syndrome; Narcoleptic Syndromes; paroxysmal sleep
Parent terms: is a recurrent hypersomnia
Child terms with annotated genes: autosomal dominant cerebellar ataxia, deafness and narcolepsy (1)
